Organism: Homo sapiens
Source: miEAA, miRPathDB GO Biological process mature

microRNAs (7):
- hsa-miR-152-3p
- hsa-miR-214-3p
- hsa-miR-223-3p
- hsa-miR-29b-3p
- hsa-miR-335-5p
- hsa-miR-376c-3p
- hsa-miR-495-3p

microRNA set: regulation of signaling receptor activity
